Frs2
Mus musculus, miEAA, NPInter mature

microRNAs (15):
mmu-miR-20a-3p, mmu-miR-106a-5p, mmu-miR-376c-3p, mmu-miR-883a-3p, mmu-miR-129-2-3p, mmu-miR-6383, mmu-miR-1199-5p, mmu-miR-467c-5p, mmu-miR-93-3p, mmu-miR-106b-3p, mmu-miR-467d-3p, mmu-miR-705, mmu-miR-17-3p, mmu-miR-20b-3p, mmu-miR-376b-3p
